PMC9181267-mmc5.xls-FILTERED OLD-INFvsYOUNG-INF LUN-hsapiens Homolog Ensembl Gene TOPORS
Homo sapiens, Enrichr library Rummagene transcription factors

Study: PMC9181267
Set type: gene sets mined from supplementary tables of open-access papers
Resource: https://rummagene.com/

Genes (726):
ABCA2 ABCA5 ABCA7 ABCB8 ABCC5 ABHD16A ABHD17A ABI1 ABTB1 ACE ACKR3 ACTR2 ACTR3 ACVRL1 ADA ADAM15 ADAMTSL2 ADCY7 ADGRE2 ADGRE5 ADGRG1 AEBP1 AGAP3 AGER AGPAT2
AGT AIDA AKAP7 ALAS2 ALDH16A1 ALDH1A2 ALDH1A3 AMIGO2 AMOTL2 ANGPTL4 ANKRD24 ANKRD37 ANKS1A ANO1 ANP32E ANXA1 ANXA5 ANXA6 AOPEP AP1S2 AP2B1 AP2M1 AP3S1 AP5B1 APMAP
APOOL AQP5 ARHGAP45 ARHGEF16 ARL2BP ARPP19 ARSA ATG2A ATG3 ATP13A1 ATP1B1 ATP2A1 ATP6V0A1 ATRX B4GALT1 BCAM BPIFA1 BRCC3 BSG BZW1 CA2 CACYBP CALM1 CALM2 CAMP
CAPN3 CAPZA1 CAPZB CASP6 CBLIF CCDC148 CCDC167 CCDC190 CCDC50 CCN1 CCN2 CCND1 CCNG1 CCR5 CD151 CD163 CD177 CD82 CD84 CDC42 CDIPT CEBPD CERS2 CES1 CES1P1
CETN3 CFD CFP CHMP5 CHPF2 CIBAR1 CKLF CLBA1 CLDN18 CLDN3 CLDN5 CLDN7 CLEC14A CLEC1B CLEC4A CLEC4E CLIC3 CLK4 CLN6 CLOCK CLTC CLU CNN3 CNRIP1 COL1A1
COL8A2 CORO1A CRABP1 CRACR2B CREB1 CREB3 CRELD1 CRISPLD2 CSF1 CSPG4 CST6 CTSF CXADR CXCR2 CYBC1 CYP2E1 CYP4B1 DAB2 DAG1 DAPK3 DCHS1 DDOST DDR1 DDX46 DDX60
DEDD2 DEGS1 DERL1 DGAT1 DGCR2 DHCR24 DHRS3 DIAPH3 DKK3 DNAJB6 DNMT3A DPT DQX1 DR1 DTX4 DUSP23 DVL1 DVL1P1 DYNLT3 EDEM2 EEF1A1 EEF1A1P5 EFEMP1 EFNA1 EGFL7
EGLN2 EIF1AX EIF1AY EIF3E EIF4EBP2 ELANE ENAH ENDOD1 ENTPD3 EPB41L2 EPHB4 EPS8L2 EPSTI1 ERBB2 ESYT1 EXOC5 EXOSC9 F11R F13A1 FADS3 FAIM FAM149A FAM171A1 FAM193B FBLN2
FCRLA FDXR FGD3 FGD4 FGFR3 FGG FHL1 FKBP5 FMO1 FOSL2 FOXJ1 FOXO3 FTH1 FURIN FYB1 FZD5 GAA GABARAP GABBR1 GALM GALNT18 GANAB GAS6 GATM GBP1
GBP2 GBP3 GBP5 GDF15 GGT7 GIGYF1 GIMAP4 GLB1 GNAI3 GNAS GNG10 GNG2 GPC1 GPM6A GPRC5A GPT GRAP2 GSTM1 GSTM5 GYG1 H2AJ H3-3A H3-5 HACD3 HACL2
HBEGF HDAC7 HELZ2 HERC6 HHIP HLTF HMGCS2 HMOX1 HNRNPA1 HNRNPA1L2 HNRNPA1L3 HNRNPA2B1 HNRNPH3 HSPG2 HTRA1 HYAL2 HYOU1 ICAM1 IFI44 IFIT2 IFIT3 IGF1 IGSF8 IL17RA IL17RE
IL18 IP6K1 IQGAP2 IQSEC1 IRF2 IRF3 IRX1 IRX3 ITGA2B ITGA3 ITGAL ITGB4 ITGB7 ITPRIP JAG1 JAK1 JPT2 JUNB JUND KANK3 KCND1 KCNK3 KDF1 KIAA2013 KLC3
KLF2 KLHL17 KMT2B KNG1 KRT19 KRTCAP3 LAMA5 LAMB2 LAMB3 LAP3 LBR LCN2 LCP1 LCP2 LDLR LENG8 LFNG LGI3 LIMD2 LIMK2 LIMS2 LIX1L LLGL2 LMF2 LMO2
LRCH4 LRG1 LRP10 LRRC23 LRRN4 LSM14A LSR LTB LTF LUM LYSMD4 MAFB MAP3K10 MAP3K6 MARCKSL1 MARVELD1 MAST3 MBD2 MBD6 MBOAT7 MBP MCAM MCUB MEGF6 MEGF8
MEMO1 METTL9 MFAP3L MFGE8 MFSD12 MGST3 MIDN MISP3 MLYCD MMP15 MMP9 MOGS MORF4L1 MRC2 MRPL42 MSLN MSN MSR1 MTMR2 MUC1 MUL1 MX1 MX2 MYH14 MYO5A
MYRF NAA80 NAB1 NAGLU NAMPT NAPSA NBEAL2 NCLN NCOA4 NDE1 NDUFAF1 NECTIN2 NEDD4 NEK6 NEO1 NEURL2 NFE2 NFE2L2 NGLY1 NID1 NIPSNAP3A NIPSNAP3B NKX2-1 NLGN2 NMI
NOTCH2 NPC2 NPR1 NPTN NRBP2 NREP NRN1 NUCB1 NUMA1 OAS1 OCIAD2 OLFML2A OPTN ORAI2 OS9 OSBPL8 P4HB P4HTM PADI4 PAIP1 PALLD PAQR7 PARP12 PARP9 PCBP2
PCDH1 PCDHGC5 PCNP PCNX3 PDCD6 PDGFA PEA15 PEAR1 PELI1 PFDN4 PFN1 PGC PGLYRP1 PHETA1 PHF1 PHF11 PHOSPHO1 PIEZO1 PIGR PIGS PIGT PIK3AP1 PIM3 PITPNA PITPNM2
PKHD1L1 PKP2 PLA2G4A PLBD1 PLBD2 PLEC PLEKHB1 PLTP PLVAP PLXNB2 PLXND1 PNO1 PNPLA6 PODN POLG POMP PON3 POR PPP1R16A PPP1R37 PPP2R5C PPT1 PRCP PRKCSH PRKCZ
PROCR PROK2 PRR15 PRRC2A PRSS36 PSAP PSCA PSEN2 PSMD1 PSMD10 PSMD12 PSMD14 PTBP3 PTEN PTGIS PTGS1 PTPRU PXK RAB1A RAB27B RAB5C RAB8B RACK1 RAD23B RALA
RAP1B RAP1BL RARRES1 RARRES2 RARS1 RASGEF1A RASGRP2 RASGRP3 RASSF7 RBM33 REEP5 REG1A REG1B RETREG2 RFTN1 RFTN2 RGL1 RHBDF1 RHBDF2 RIN3 RING1 RIPK4 RNF123 RNF128 RNF145
ROBO4 RPL28 RPL4 RPN1 RPN2 RPS27L RSPO1 RSRP1 RSU1 RUFY4 RUSC2 RWDD4 RXRB S100A6 S100A8 S100A9 SAP25 SARAF SCAMP4 SCARB1 SCARF2 SCD SCGB3A1 SCGB3A2 SCNN1B
SCNN1G SDC1 SDC4 SEC14L3 SEC14L4 SEC22C SEC24D SEC61A1 SELPLG SEMA3A SEMA3B SEMA3F SEMA3G SEMA4G SEMA7A SERBP1 SERINC2 SERP1 SERPINB9 SFR1 SFTPB SFTPC SFTPD SH3BGRL SHISA4
SIDT2 SKA2 SKAP2 SKIC2 SLAMF8 SLC12A4 SLC12A7 SLC16A11 SLC16A3 SLC20A1 SLC22A17 SLC22A23 SLC25A5 SLC26A9 SLC27A1 SLC27A4 SLC2A1 SLC34A2 SLC38A10 SLC39A13 SLC39A4 SLC39A7 SLC39A8 SLC44A2 SLC4A11
SLC4A2 SLC4A3 SLC6A9 SLC75A1 SLC7A8 SLC9A8 SMG5 SMPD1 SNAP29 SNRNP70 SNX2 SNX24 SNX3 SNX5 SOCS3 SORL1 SP100 SPG7 SPINT1 SPINT2 SPNS1 SPPL3 SPTLC1 SPTLC2 SPTSSA
SQLE SREBF1 SRRM2 SRSF10 STAB1 STAT1 SUCO SULF2 SUN1 SYNCRIP SYNPO SYTL1 SZT2 TACSTD2 TAP1 TASL TBL2 TCF4 TCIRG1 TCN2 TECR TEP1 THBS3 THOC7 THSD1
THUMPD3 THY1 TIAM1 TIMP2 TIMP3 TINAGL1 TM4SF1 TMBIM1 TMC4 TMEM109 TMEM125 TMEM132A TMEM184A TMEM208 TMEM214 TMEM259 TMEM263 TMEM63B TMEM86B TMEM94 TMEM98 TMX2 TNFRSF1B TNRC6C TNXA
TNXB TOM1 TOP1 TP53INP2 TPCN1 TPD52L2 TPT1 TPT1P8 TRAPPC6B TRIM46 TRIP6 TRIQK TSC22D2 TSG101 TSPAN1 TSPAN8 TSSC4 TUBA1A TUFT1 TXN UBA7 UBE2D2 UCHL3 UHMK1 UPK1B
UPK3B USP25 VAMP3 VARS1 VASN VDAC2 VEGFA VIM VPS26A VPS35 VRK3 VSIG2 VWA7 VWF WASHC3 WDR3 WFS1 WTIP YIPF3 YWHAE ZCCHC17 ZCWPW1 ZDHHC9 ZEB2 ZNF219
ZNF703
